SMC5/6 complex
Homo sapiens, HGNC gene groups

References: PMID:18086888, PMID:27427983.

Identifier: HGNC group 1034

Members (6):
- NSMCE3 (NSE3 component of SMC5/6 complex)
- NSMCE2 (NSE2 SUMO ligase component of SMC5/6 complex)
- NSMCE4A (NSE4A component of SMC5/6 complex)
- NSMCE1 (NSE1 component of SMC5/6 complex)
- SMC6 (structural maintenance of chromosomes 6)
- SMC5 (structural maintenance of chromosomes 5)
